# Abnormal spinal cord dorsal column morphology

Organism: Homo sapiens
Source: Human Phenotype Ontology gene annotations

An abnormality of the dorsal columns, i.e., of the dorsal portion of the gray substance of the spinal cord. The dorsal column consists of the fasciculus gracilis and fasciculus cuneatus and itself is part of the dorsal funiculus.

Genes with this phenotype in their diseases (3):
- FXN (frataxin): Friedreich ataxia 2 (OMIM:601992)
- ALDH18A1 (aldehyde dehydrogenase 18 family member A1): Autosomal dominant spastic paraplegia type 9A (ORPHA:447753, occasional)
- DARS2 (aspartyl-tRNA synthetase 2, mitochondrial): Leukoencephalopathy with brain stem and spinal cord involvement-high lactate syndrome (ORPHA:137898, very frequent)

Further genes annotated to more specific terms (5):
ABCD1, ATXN1, ATXN2, PRPS1, SETX

Identifier: HP:0011397
Synonyms: Abnormality of the dorsal column of the spinal cord
Parent terms: is a Abnormal spinal cord white matter morphology
Child terms with annotated genes: Pallor of dorsal columns of the spinal cord (1); Dorsal column degeneration (2); Spinal cord dorsal column hypomyelination (2)
